GO term: steroid Delta-isomerase activity
Species: Rattus norvegicus
Database: Gene Ontology annotations
Description: Catalysis of the reaction: a 3-oxo-delta(5)-steroid = a 3-oxo-delta(4)-steroid.
Identifier: GO:0004769
Synonyms: steroid D-isomerase activity
Parent terms: is a intramolecular oxidoreductase activity, transposing C=C bonds
Aspect: molecular function
Evidence codes: IBA biological aspect of ancestor; IDA direct assay; IEA electronic annotation; ISO sequence orthology; ISS sequence or structural similarity

Genes annotated directly (6):
- Ebp (EBP, cholestenol delta-isomerase): enables, ISS; IBA; IEA; ISO
- Gsta1 (glutathione S-transferase alpha 1): enables, IEA; ISO
- Gsta2 (glutathione S-transferase alpha 2): enables, ISS; IEA
- Hsd3b1 (hydroxy-delta-5-steroid dehydrogenase, 3 beta- and steroid delta-isomerase 1): enables, IDA PMID:1537836; IDA PMID:1985917; IEA; ISO
- Hsd3b2 (hydroxy-delta-5-steroid dehydrogenase, 3 beta- and steroid delta-isomerase 2): enables, IDA PMID:1985917; IEA; ISO
- Hsd3b3 (hydroxy-delta-5-steroid dehydrogenase, 3 beta- and steroid delta-isomerase 3): enables, IEA
